# hemangioendothelioma

Organism: Homo sapiens
Source: Harmonizome dataset GeneRIF Biological Term Annotations
Set type: biological term
Association: gene-biological term associations from literature-supported statements describing functions of genes
Measurement: association by literature curation

Genes (7):
- RB1 (RB transcriptional corepressor 1)
- WWTR1 (WW domain containing transcription regulator 1)
- CAMTA1 (calmodulin binding transcription activator 1)
- RICTOR (RPTOR independent companion of MTOR complex 2)
- PDPN (podoplanin)
- FLT4 (fms related receptor tyrosine kinase 4)
- PGF (placental growth factor)
